Organism: Homo sapiens
Source: Harmonizome dataset HMDB Metabolites of Enzymes
Set type: metabolite
Association: protein-metabolite associations by manual literature curation
Measurement: association by literature curation

Genes (77):
- ABCB4 (ATP binding cassette subfamily B member 4)
- APOA5 (apolipoprotein A5)
- ARFGAP1 (ARF GTPase activating protein 1)
- ATP10A (ATPase phospholipid transporting 10A (putative))
- ATP10B (ATPase phospholipid transporting 10B (putative))
- ATP10D (ATPase phospholipid transporting 10D (putative))
- ATP11A (ATPase phospholipid transporting 11A)
- ATP11B (ATPase phospholipid transporting 11B (putative))
- ATP11C (ATPase phospholipid transporting 11C (ATP11C blood group))
- ATP8A1 (ATPase phospholipid transporting 8A1)
- ATP8A2 (ATPase phospholipid transporting 8A2)
- ATP8B1 (ATPase phospholipid transporting 8B1)
- ATP8B2 (ATPase phospholipid transporting 8B2)
- ATP8B3 (ATPase phospholipid transporting 8B3)
- ATP8B4 (ATPase phospholipid transporting 8B4 (putative))
- ATP9A (ATPase phospholipid transporting 9A)
- BDH1 (3-hydroxybutyrate dehydrogenase 1)
- CEPT1 (choline/ethanolamine phosphotransferase 1)
- CHKA (choline kinase alpha)
- CHPT1 (choline phosphotransferase 1)
- CLC (Charcot-Leyden crystal galectin)
- LCAT (lecithin-cholesterol acyltransferase)
- LPCAT1 (lysophosphatidylcholine acyltransferase 1)
- LPCAT2 (lysophosphatidylcholine acyltransferase 2)
- LPCAT3 (lysophosphatidylcholine acyltransferase 3)
- LRAT (lecithin retinol acyltransferase)
- LYPLA1 (lysophospholipase 1)
- LYPLA2 (lysophospholipase 2)
- MOGAT2 (monoacylglycerol O-acyltransferase 2)
- PCTP (phosphatidylcholine transfer protein)
- PCYT1A (phosphate cytidylyltransferase 1A, choline)
- PCYT1B (phosphate cytidylyltransferase 1B, choline)
- PEBP1 (phosphatidylethanolamine binding protein 1)
- PEBP4 (phosphatidylethanolamine binding protein 4)
- PEMT (phosphatidylethanolamine N-methyltransferase)
- PITPNA (phosphatidylinositol transfer protein alpha)
- PITPNB (phosphatidylinositol transfer protein beta)
- PITPNM1 (phosphatidylinositol transfer protein membrane associated 1)
- PITPNM2 (phosphatidylinositol transfer protein membrane associated 2)
- PITPNM3 (PITPNM family member 3)
- PLA2G10 (phospholipase A2 group X)
- PLA2G12A (phospholipase A2 group XIIA)
- PLA2G12B (phospholipase A2 group XIIB)
- PLA2G15 (phospholipase A2 group XV)
- PLA2G1B (phospholipase A2 group IB)
- PLA2G2A (phospholipase A2 group IIA)
- PLA2G2C (phospholipase A2 group IIC)
- PLA2G2D (phospholipase A2 group IID)
- PLA2G2E (phospholipase A2 group IIE)
- PLA2G2F (phospholipase A2 group IIF)
- PLA2G3 (phospholipase A2 group III)
- PLA2G4A (phospholipase A2 group IVA)
- PLA2G4B (phospholipase A2 group IVB)
- PLA2G4C (phospholipase A2 group IVC)
- PLA2G4D (phospholipase A2 group IVD)
- PLA2G4E (phospholipase A2 group IVE)
- PLA2G4F (phospholipase A2 group IVF)
- PLA2G5 (phospholipase A2 group V)
- PLA2G6 (phospholipase A2 group VI)
- PLB1 (phospholipase B1)
- PLCD3 (phospholipase C delta 3)
- PLD1 (phospholipase D1)
- PLD2 (phospholipase D2)
- PLD3 (phospholipase D family member 3)
- PLD4 (phospholipase D family member 4)
- PLD6 (phospholipase D family member 6)
- PLSCR1 (phospholipid scramblase 1)
- PLSCR2 (phospholipid scramblase 2)
- PLSCR3 (phospholipid scramblase 3)
- PLSCR4 (phospholipid scramblase 4)
- PLSCR5 (phospholipid scramblase family member 5)
- PLTP (phospholipid transfer protein)
- PNPLA6 (patatin like domain 6, lysophospholipase)
- PTDSS1 (phosphatidylserine synthase 1)
- SCGB1A1 (secretoglobin family 1A member 1)
- SGMS1 (sphingomyelin synthase 1)
- SGMS2 (sphingomyelin synthase 2)

Set: PC(18:3(9Z,12Z,15Z)/20:2(11Z,14Z))
Link: http://www.hmdb.ca/metabolites/HMDB08210
